Organism: Rattus norvegicus
Source: Gene Ontology annotations
Aspect: biological process
Evidence codes: ISO sequence orthology; TAS traceable author statement

Genes annotated directly (2):
- Tap1 (transporter 1, ATP binding cassette subfamily B member): involved in, TAS PMID:14622282
- Tap2 (transporter 2, ATP binding cassette subfamily B member): involved in, TAS PMID:14622282; ISO

GO term: peptide antigen transport
The directed movement of a peptide antigen into, out of or within a cell, or between cells, by means of some agent such as a transporter or pore. The peptide antigen is typically, but not always, processed from an endogenous or exogenous protein.
Identifier: GO:0046968
Parent terms: is a peptide transport; part of antigen processing and presentation of peptide antigen
